Pathway: BIOCARTA_WNT_PATHWAY
Species: Homo sapiens
Database: MSigDB C2, Enrichment Map gene sets

Genes (22):
- PPP2CA (protein phosphatase 2 catalytic subunit alpha)
- HNF1A (HNF1 homeobox A)
- AXIN1 (axin 1)
- APC (APC regulator of Wnt signaling pathway)
- GSK3B (glycogen synthase kinase 3 beta)
- PPARD (peroxisome proliferator activated receptor delta)
- MAP3K7 (mitogen-activated protein kinase kinase kinase 7)
- WNT1 (Wnt family member 1)
- CCND1 (cyclin D1)
- SMAD4 (SMAD family member 4)
- FRAT1 (FRAT regulator of Wnt signaling pathway 1)
- BTRC (beta-transducin repeat containing E3 ubiquitin protein ligase)
- HDAC1 (histone deacetylase 1)
- CSNK2A1 (casein kinase 2 alpha 1)
- CREBBP (CREB binding lysine acetyltransferase)
- TAB1 (TGF-beta activated kinase 1 (MAP3K7) binding protein 1)
- FZD1 (frizzled class receptor 1)
- MYC (MYC proto-oncogene, bHLH transcription factor)
- WIF1 (Wnt inhibitory factor 1)
- CTBP1 (C-terminal binding protein 1)
- DVL1 (dishevelled segment polarity protein 1)
- NLK (nemo like kinase)
